glycolipid catabolic process
Bos taurus, Gene Ontology annotations

The chemical reactions and pathways resulting in the breakdown of glycolipid, a class of 1,2-di-O-acylglycerols joined at oxygen 3 by a glycosidic linkage to a carbohydrate part (usually a mono-, di- or tri-saccharide).

Identifier: GO:0019377
Synonyms: glycolipid breakdown; glycolipid catabolism; glycolipid degradation
Parent terms: is a glycolipid metabolic process; is a lipid catabolic process; is a carbohydrate derivative catabolic process
Child terms with annotated genes: galactolipid catabolic process (2); glycosphingolipid catabolic process (13)
Aspect: biological process
Evidence codes: IDA direct assay; IEA electronic annotation; ISS sequence or structural similarity

Genes annotated directly (2):
- FUCA1 (alpha-L-fucosidase 1): involved in, IDA PMID:9741689
- NAGA (alpha-N-acetylgalactosaminidase): involved in, IEA; ISS

Further genes annotated to more specific terms (14):
- GALC (galactosylceramidase)
- GM2A (ganglioside GM2 activator)
- GBA1 (glucosylceramidase beta 1)
- GBA3 (glucosylceramidase beta 3)
- NEU3 (neuraminidase 3)
- NEU1 (neuraminidase 1)
- PNLIPRP2 (pancreatic lipase related protein 2)
- HEXB (hexosaminidase subunit beta)
- GLB1 (galactosidase beta 1)
- GLA (galactosidase alpha)
- NEU4 (neuraminidase 4)
- NEU2 (neuraminidase 2)
- HEXA (hexosaminidase subunit alpha)
- GBA2 (glucosylceramidase beta 2)
